Gene list: MP:0009172 small pancreatic islets
Species: Mus musculus
Database: Enrichr library MGI Mammalian Phenotype 2017
Set type: genes associated with a phenotype

Genes (38):
- Rbm4 (RNA binding motif protein 4)
- Ghr (growth hormone receptor)
- Insl5 (insulin-like 5)
- Bad (BCL2-associated agonist of cell death)
- INS
- E2f1 (E2F transcription factor 1)
- Rbm4b (RNA binding motif protein 4B)
- Col1a1 (collagen, type I, alpha 1)
- Gdf11 (growth differentiation factor 11)
- Alx3 (aristaless-like homeobox 3)
- Aqp7 (aquaporin 7)
- Ncoa5 (nuclear receptor coactivator 5)
- Rps6kb1 (ribosomal protein S6 kinase B1)
- Lep (leptin)
- Nkx2-2 (NK2 homeobox 2)
- Irs2 (insulin receptor substrate 2)
- Glis3 (GLIS family zinc finger 3)
- Mgmt (O-6-methylguanine-DNA methyltransferase)
- Gck (glucokinase)
- Hipk3 (homeodomain interacting protein kinase 3)
- Sgpp2 (sphingosine-1-phosphate phosphatase 2)
- Prlr (prolactin receptor)
- Myd88 (myeloid differentiation primary response gene 88)
- Hmga1 (high mobility group AT-hook 1)
- Ces1g (carboxylesterase 1G)
- Pdx1 (pancreatic and duodenal homeobox 1)
- Thra (thyroid hormone receptor alpha)
- Mpg (N-methylpurine-DNA glycosylase)
- Hhip (Hedgehog-interacting protein)
- Dach1 (dachshund family transcription factor 1)
- Tlr2 (toll-like receptor 2)
- Bglap (bone gamma carboxyglutamate protein)
- Kl (klotho)
- Eif2ak3 (eukaryotic translation initiation factor 2 alpha kinase 3)
- Mnx1 (motor neuron and pancreas homeobox 1)
- Clock (clock circadian regulator)
- Nkx6-1 (NK6 homeobox 1)
- Rasgrf1 (RAS protein-specific guanine nucleotide-releasing factor 1)
